MP_ABNORMAL_MUSCLE_ENZYME_COENZYME_ACTIVITY
Mus musculus, MSigDB 2026.2.Mm, Mammalian Phenotype Ontology

altered ability of any enzyme or their cofactors, to act as catalysts to induce chemical changes in other substances in muscle

Exact source: MP:0014946

Members (10):
Acacb, Atp7a, Cacna1s, Ccs, Ethe1, H6pd, Hsd11b1, Lpin1, Mstn, Ppp1r3a
